virus-like capsid
Homo sapiens, Gene Ontology annotations

A protein coat that surrounds nucleic acid to form a structure similar to a virus capsid. Virus-like capsids are non-infectious and are encoded by endogenous (non-viral) genes. Fly and tetrapod Arc (ancestrally-related to retrotransposon Gag) are examples of proteins that can self-assemble into capsid-like structures which encapsulate Arc mRNA and mediate the intercellular transmission of RNA.

Identifier: GO:0170047
Parent terms: is a cellular anatomical structure
Aspect: cellular component
Evidence codes: IBA biological aspect of ancestor; IDA direct assay

Genes annotated directly (1):
- ARC (activity regulated cytoskeleton associated protein): is active in, IDA PMID:33175445; IBA
